mmu-miR-669e-5p
Mus musculus, RegNetwork

Targets (75):
Podxl Cd247 Rimklb Kcnj2 Pik3ip1 Ralgps1 Tbl1xr1 Ppp2r5b Arhgap26 Tbpl1 Blcap Camta1 Tmem178b Gabrb3 Rock2 G3bp2 Slmap Stt3b Bcl11a Srsf10 Zfp644 Pitpna Cdc27 Ptpn9 Rbm39
Tanc2 Mtcl3 Ccser2 Pigb Ccdc88a Tmtc2 Cd200r3 Arrb1 Mbd6 Tcf7l2 Entpd1 Eif4b Gpc6 Ccdc120 Btg1 Srsf11 Dlx3 Smurf2 Supt16 BC024659 Slc4a4 Tbc1d12 Pdzd7 Etf1 Plagl2
Mbnl2 Ctnnd2 Mmp16 Myt1l Trim39 Tnrc6b Sh3rf1 Eya4 Bptf BC030336 Cops2 Zfhx3 Cdc37l1 Madd Khdrbs2 Adgrl2 Zbtb4 Abhd17c Samtor Ep300 Epb41l1 2510039O18Rik Grin2b Dmwd Pitpnm3
